Organism: Homo sapiens
Source: Enrichr library Rare Diseases AutoRIF ARCHS4 Predictions
Set type: genes associated with a disease
Resource: https://amp.pharm.mssm.edu/geneshot/

Genes (200):
ABRACL, AC002075.4, AC004057.1, AC006386.1, AC007969.5, AC012005.1, AC018738.2, AC073072.7, AC079250.1, AC107983.4, ACTBP11, ALDH3B2, ANTXRLP1, AP000281.1, AP000936.1, APOBEC3C, ARHGDIB, ARPC2, ATP5PB, B2M, BFSP1, BLOC1S4, C11orf98, C9orf78, CCT5,
CD27, CD3D, CD3E, CD52, CD8A, CDC123, CDK2AP2, CFAP61, CFAP73, CFL1, CLK2P1, CTC-484M2.1, CTC-512J14.7, CTD-2192J16.15, CTSF, CTSW, EIF4A1P4, ELF5, ERMARD, FTH1P23, FTH1P3, FTH1P8, GIMAP5, GIMAP7, GMFG,
GRTP1, GZMA, GZMH, GZMK, H3-5, HIGD2A, HLA-G, HNRNPF, HNRNPKP2, IKBKE, IL2RG, IL32, KB-1582A10.1, KIR2DL1, KLRK1, LCK, LDC1P, LDHB, LHCGR, LHX9, LSM8, LTN1, MAGEC2, MAGOH, MRPL16,
MRPL23, MYG1, MYL6P5, NKG7, NTSR2, OLFM3, OR10R2, P2RX2, PA2G4, PARK7, PARP15, PCED1B, PDCD10, PDCD6IPP2, PFN1, PLA2G10, PLAC8, POLR2G, PPIAP21, PPP1CA, PRELID1P1, PRPF38A, PSMA2, PSMB1, PSMB3,
PSMB9, PSME1, PTPRCAP, PXMP4, RAB29, RBM8A, RFC4, RNPEPL1, RP1-228H13.1, RP1-72A23.3, RP11-100N21.1, RP11-10F11.4, RP11-10G12.1, RP11-114H7.1, RP11-115A15.2, RP11-118D22.3, RP11-118H4.1, RP11-169K16.8, RP11-188I24.1, RP11-234A1.1, RP11-234N17.1, RP11-314A20.1, RP11-330L19.1, RP11-372E1.1, RP11-435F17.1,
RP11-477G18.1, RP11-500M8.7, RP11-550F7.1, RP11-55J15.2, RP11-561B11.1, RP11-564A8.4, RP11-568J23.1, RP11-613M5.2, RP11-621K7.1, RP11-646D13.1, RP11-777J24.1, RP3-423B22.5, RP4-612B18.1, RP4-706A16.3, RP4-777O23.3, RPL13AP20, RPL15P20, RPL17P49, RPL18AP15, RPL21P134, RPL23AP57, RPL35P2, RPL3P2, RPL5P22, RPL7P6,
RPL8P2, RPS12P2, RPS15P5, RPS26P15, RPS26P28, RPS26P31, RPS3AP5, RPS7P14, RWDD3, SAP18, SEC61B, SEPTIN1, SH3BGRL3, SIRPG, SNRPA1, SNRPD3, SRSF7, SS18L2, SULT1C2, SUMO1, TBX21, TLCD4-RWDD3, TMA7, TMSB4X, TMSB4XP1,
TMSB4XP2, TRAC, TRAV24, TRAV27, TRBC1, TRBC2, TRBJ1-6, TRBJ2-2P, TRBV11-1, TRBV6-1, TRGJ1, TRGJ2, TRGV1, TRGV4, TSTD1, UBA52P6, UBE2L3, UCHL3, UCP2, UMPS, UQCR11, VCX, VCX3A, WDR43, ZNF812P

Gene list: Chiari-Frommel syndrome
